# EHF (ETS homologous factor)

Organism: Homo sapiens
Source: ChEA3 tissue library, ovary
Content: genes co-expressed with the factor in samples of this tissue

Co-expressed genes (300):
VTCN1, OCLN, CDH1, TNFSF10, SLC34A2, TC2N, RP11-507K12.1, ETV6, PATJ, ESRP1, NAALADL2, CLDN10, SLPI, DTX3L, PARP14, CYP4X1, IRF6, SLC15A2, UBE2H, PARP9, KIAA1671, PPP1CB, KCTD12, PIGR, AFTPH,
GRHL2, NFIB, RHEX, BBOX1, KIAA0040, ITGB8, STEAP2, TBL1XR1, HIPK3, RP11-655M14.14, SCNN1A, SPINT1, ERBB3, RCAN3, CEP70, GALNT3, PHC3, SUSD6, KLHL24, PRKCI, PUM1, ELF3, GBP2, DLG3, TTC17,
CHODL, RNF103, PTGS1, GMNC, MPZL2, IL20RA, MYO5C, SH3YL1, SGPL1, CFB, FNBP1L, KIAA1217, DOK5, LY75, RP11-51E20.1, IRF2BP2, RP11-740N7.3, BTN3A3, CP, CXADR, HLA-DRB1, CLDN7, SH3BGRL2, GBP4, INO80D,
GALNT4, MAP3K13, RAB3D, IFIH1, ZNF725P, HLA-DMA, USP54, EFCAB14, ZBTB10, GPBP1L1, PIK3R3, BTN3A1, EPCAM, TMPRSS3, RP11-432L12.1, ZNF148, CD9, PPM1A, FRMD4B, KB-1562D12.2, FAAH2, ESR1, NFIA, ST6GAL1, TRIM38,
IFNAR1, RASSF9, ARFGEF3, DCUN1D1, DAAM1, PLSCR1, GLIS3, CACUL1, MIPEPP2, TAPBP, FAM107A, TMEM41A, MPP7, CCL28, CMTM6, MAL2, CNDP2, THSD4, GOLGB1, NIPAL2, CXCL17, RPL7L1P2, GRIK3, RP6-60B16.1, HLA-DRA,
SLC44A4, RIOK3P1, MSLN, HBP1, F11R, SYNE2, ASS1, IRF9, RP1-102G20.4, ARHGAP26, USP4, LPP, SPON1, GBP1, SFT2D2, REST, HDAC9, TMEM59, PAIP2B, DIPK2A, OR8X1P, CLOCK, TMED10, FOXO3, MBOAT1,
RNASE1, TSPAN6, NCK1, TLR3, IFITM1, EXPH5, NPR1, ENPP4, ZNF704, ZNF117, PGM2L1, CLIC5, RAI2, EIF2AK2, CLMN, GLUL, APOL1, SLC30A7, C1orf210, GSTK1, GDAP2, LMBRD1, FBXO32, C1orf116, KMT2C,
ZFP62, CREBRF, LIN7C, SORL1, PELI2, ZNF33A, SORT1, RP11-302F12.1, ZNF250, HOMER2, ATOSA, ARHGEF3, SHROOM3, ZNFX1, PCDH7, PPP1R9A, USP28, A2M, ZDHHC13, CD24, HTR3A, KLK8, RNF150, FOLR1, ADD3,
UBE2L6, CXCL16, HLA-C, ENPP5, WDR48, NR1D2, CREB3L4, ADNP, ATP8B1, ZNF626, SKIL, EIF4E3, ARID5B, NHSL3, ZBTB44, SMIM22, ZNF252P, STK17B, BACE2, RP11-744O11.2, BCL2L11, NYNRIN, FAM3B, MAT2B, ARHGAP32,
LAP3, RP11-467J12.4, RPL32P1, CD47, GOLPH3L, RP11-1325J9.1, PSME1, NPC2, SLC25A3P1, TTC9, MYNN, KDM7A, PLAAT4, TSTD1, SLX4IP, CTSB, UBXN2B, MX1, ENDOD1, ATL2, NSD1, FBXO3, TULP4, PRRG4, RTP4,
TTC39B, EYA2, MGAT4A, MAP3K1, ABHD16A, NXT2, ARHGAP5, PLCG2, ASRGL1, CYP4B1, ARK2N, MAN1A2, GJB2, APOL6, RNF19B, LAMP2, SUSD4, OMA1, SMPDL3B, LPAR3, TNFSF13, RBBP4, COPB2, B2M, MYCL,
ZNF644, PCMTD1, PSMB8, GALNT12, KCND2, FAM110C, CASP1, ASH1L, CLDN4, RP11-384L8.2, BST2, SYK, TANK, RP6-43L17.2, ZFP36L2, AHR, NEK11, ZBTB41, ERV3-1, PLEKHG1, NUB1, WFDC2, PSMB9, KPNA6, HIBCH
